Disease: autosomal dominant intellectual developmental disorder 61
Species: Xenopus laevis
Database: Alliance of Genome Resources disease annotations
Description: An autosomal dominant intellectual developmental disorder characterized by global developmental delay apparent in infancy with mildly impaired intellectual development, expressive speech delay, and behavioral abnormalities, including autism spectrum disorder and attention deficit-hyperactivity disorder (ADHD) that has material basis in heterozygous mutation in the MED13 gene on chromosome 17q23.
Identifier: DOID:0061034
Synonyms: autosomal dominant mental retardation 61; intellectual developmental disorder 61; MRD61
Parent terms: is a autosomal dominant intellectual developmental disorder
Evidence codes: IEA electronic annotation

Associated genes (2):
- med13.L (mediator complex subunit 13 L homeolog): implicated via orthology, IEA based on MED13 (Hsa)
- med13.S (mediator complex subunit 13 S homeolog): implicated via orthology, IEA based on MED13 (Hsa)
